Disease: maple syrup urine disease type IB
Species: Xenopus laevis
Database: Alliance of Genome Resources disease annotations
Description: A maple syrup urine disease that is characterized by mental and physical retardation, feeding problems, and a maple syrup odor to the urine and that has material basis in homozygous or compound heterozygous mutation in the BCKDHB gene, which encodes a subunit of the branched-chain alpha-keto acid dehydrogenase complex (BCKDC), on chromosome 6q14.
Identifier: DOID:0061206
Synonyms: BCKDHB-related condition; BCKDHB-RELATED DISORDERS; MAPLE SYRUP URINE DISEASE, CLASSIC, TYPE IB; maple syrup urine disease, type 1B; MSUD1B
Parent terms: is a autosomal recessive disease; is a maple syrup urine disease
Evidence codes: IEA electronic annotation

Associated genes (2):
- bckdhb.L (branched chain keto acid dehydrogenase E1, beta polypeptide L homeolog): implicated via orthology, IEA based on BCKDHB (Hsa)
- bckdhb.S (branched chain keto acid dehydrogenase E1, beta polypeptide S homeolog): implicated via orthology, IEA based on BCKDHB (Hsa)
